Relations of Homo sapiens FBL in MSigDB transcription factor motif sets, through Pathway Commons

FBL has its expression controlled by MAX; MYC; MYCN; SP1.